ZNF765 (zinc finger protein 765)
Homo sapiens, ChEA3 tissue library, skin

Content: genes co-expressed with the factor in samples of this tissue

Co-expressed genes (300):
ZBTB8B SAG CA5A KIR3DX1 C5AR2 MCF2L2 RP11-307A17.2 CHST6 ACBD7 ZNF382 FAM221A ZNF844 EYS ZNF556 RP5-1000K24.2 AP4S1 FCAR NPFFR1 CTCFL ZNF665 NIBAN3 SLC35E3 SSTR2 TOGARAM2 ZNF774
FRRS1L ZNF793 CFAP92 ZNF383 RPS6KA5 GALR1 SPATA6L LRRC57 RP11-286N22.8 AC073065.3 TCF23 HAMP NUGGC ZNF766 LINC02898 CHRNA7 RP11-153M7.3 CDKL5 PTCHD1 ASB18 ZNF891 ZNF101 ZNF713 MGAT4C TSLIG3C
GPR137C ZNF674 TMC2 GLIPR1L2 PKD1L2 C2orf81 OLA1P3 MORN3 HCAR1 ZNF8 SLC60A2 PTGES3L C4orf36 KLB ZKSCAN3 PPP5D1P GEMIN6 NCMAP RP11-44F14.1 A1BG MEFV NLRP12 PDE6A F2RL3 ZNF829
ZNF506 SPIB EFCAB3 CNKSR3 RP11-169L17.3 CEP43 KIF6 PCDHA4 KLHL33 PRR19 RP11-586D19.1 NR5A2 CRX L2HGDH FAM227A MTFMT PLEKHD1 RIMS2 CTD-2554C21.2 TMEM213 ZNF785 UNC13C ZNF347 MOBP SERPINA10
ADGRG2 SCIMP ADH4 ZBTB25 ZNF19 ABHD1 AC156455.2 MPLKIP HTRA4 KLRD1 CTRC OR51E2 NPAP1 USP8 CATSPERG MBD5 LCLAT1 LDHAL6CP ZNF154 ZFP14 IYD SLC28A2 THUMPD1 DGKB RNF125
CYP1A2 PDE4C CDC20B MRPS17P1 RP11-455G16.1 ACSM2B ZNF660 SCAI DRAXIN CRYBB2P1 WDR31 TFPI RGR HDIP1 DACT3 PTGR2 CTC-281F24.3 ZNF26 CFAP97D1 CCDC198 ZNF169 ADAMTSL3 CEACAM22P TPTE2P2 ADGRD2
ASB3 ZNF554 TPH2 RP11-646I6.3 CTD-2521M24.4 TMEM192 AKAP5 ABRAXAS1 PGM5P2 C2orf92 ABHD18 YWHAQP5 TECRL ATCAY AC016712.1 LYRM7 ZNF850 BCL2L15 USHBP1 ZNF557 LRRC74B SVOP HINFP FBXO24 ZNF430
PSPN STARD8 SLC1A6 MYT1L SLC11A1 COL28A1 CCDC122 SLC14A2 TERB1 ANKLE1 TRIM73 EFHC1 KCNA7 KCNV1 ZNF675 NXNL2 NKAP FAM186A SCN3B SFXN2 RASGRP3 ZNF431 ORC4 SLFN12L OPHN1
KLRK1 SMIM31 SLC26A8 ZBTB8A BEND2 AGXT PDCD6IPP2 FAM228B XKR9 ZNF726 DFFB STRC DNTTIP2 TMEM116 POU5F2 ZDHHC15 CYSLTR1 KCNG4 TMEM236 HYPK SLC36A2 CCDC30 GRM6 ATP1A4 MTO1
LRTOMT CFAP69 CATSPERB FFAR4 CDH7 FBXL18 FAM74A4 GABPB2 TCAF2 RP1-274L7.4 P2RX5-TAX1BP3 AC110926.4 TRIM60P19 TMEM78 ODF2L LAIR1 RNF115 ZNF714 CCDC90B MRO SCAND2P POU5F1B SV2C TMPRSS12 RP11-402K9.1
GSG1 C4BPB ZNF835 RP11-58E21.1 TLR10 TMEM266 CACNG8 METTL2B SYCP1 SPMIP5 PUS7L AP3B2 CCDC62 IL12RB1 LY9 XPNPEP3 LRIG2 PDZD7 ZNF37A NEK5 NMNAT1 RP11-15G8.1 TAF8 CIBAR1P2 PSMG4
SULT1B1 TRIM58 MYLK3 SLC27A5 HELB SLC52A1 KCNB1 GPR82 DHODH KPNA5 CHRNB4 EFCAB6 TRAPPC3L HTN1 ONECUT3 KCNK3 CLNK CFAP54 TCTN1 KCTD19 EFCAB12 TTC16 NME7 AP002962.1 YAF2
